Organism: Mus musculus
Source: miEAA, Cellular miRNAome Highly expressed mature

microRNAs (17):
- mmu-let-7c-5p
- mmu-let-7f-5p
- mmu-let-7i-5p
- mmu-miR-100-5p
- mmu-miR-10a-5p
- mmu-miR-181a-5p
- mmu-miR-182-5p
- mmu-miR-199a-3p
- mmu-miR-21a-5p
- mmu-miR-22-3p
- mmu-miR-26a-5p
- mmu-miR-27a-3p
- mmu-miR-30a-5p
- mmu-miR-30d-5p
- mmu-miR-30e-5p
- mmu-miR-378a-3p
- mmu-miR-92a-3p

microRNA set: Highly expressed in Smooth muscle cell vascular
